Organism: Homo sapiens
Source: Enrichr library ENCODE and ChEA Consensus TFs from ChIP-X
Set type: target genes near binding peaks of a transcription factor in ChIP experiments

Genes (237):
ACVRL1, ADAM11, ADCY5, ADCY8, ADGRB1, ADRA2B, AGAP2, ALX3, ARID3C, ASCL1, ASIC2, ASPNAT, B3GAT2, B4GALNT2, BARX2, BCAN, BCL11A, BHLHE23, BMP3, CACNA1I, CACNA2D2, CACNB2, CACNG2, CAMK4, CAVIN1,
CBLN1, CCNO, CCR10, CD24, CD244, CDH22, CDH4, CDK5R2, CDX2, CHST8, CNIH3, COL26A1, COL2A1, COL4A2, COLGALT2, COMP, CRABP1, CRHR1, CXCL14, CYP24A1, CYP26A1, DHRS3, DIPK1C, DLGAP2, DLX5,
DPF3, DPYSL5, DRGX, EBF2, ECEL1, EGR4, ELFN1, ELFN2, EMX1, ENTHD1, ESRP1, ESRRB, FAM163A, FAM78A, FEV, FEZF2, FGF9, FGFR3, FIBCD1, FJX1, FLNC, FOXB1, FOXD1, FOXD4, FOXL2,
FOXQ1, GABBR2, GAD2, GALNT16, GBX1, GFI1, GLIS1, GNAS, GPC1, GRID1, GRIK3, GRM8, GSX2, HAPLN4, HCRTR1, HELT, HES2, HMX3, HNF1B, HOXB13, HOXB3, HOXB5, HOXB6, HOXB7, HOXB8,
HOXB9, HOXD10, HOXD9, HRH3, HRK, IGFBPL1, IHH, INA, INHBB, IRS4, ITLN1, KCNA2, KCNC4, KCNJ4, KCNK12, KCNK13, KCNK15, KCNK4, KCNQ1, KIF1A, KIF26B, KREMEN2, LBX1, LGR5, LHX1,
LHX5, LHX8, LMF2, LMX1B, LRSAM1, MAFA, MAPK11, MAPK12, MDGA2, MNX1, MYB, NDNF, NEFL, NEUROD2, NEUROG1, NEUROG2, NFIC, NFIX, NKD1, NKX2-5, NKX3-1, NOTUM, NPAS1, NPAS3, NPTX1,
NR2E1, NRXN2, OCLN, OLIG2, ONECUT3, OVOL1, OVOL2, P4HA2, PANX2, PAX2, PAX7, PDGFB, PFDN4, PHF21B, PITX1, PKNOX2, PLK5, PLXNA4, PLXNC1, POU3F1, POU3F3, POU4F2, PPP1R1B, PRDM16, PRDM6,
PRKCH, PTGER3, PTPRU, RAB3A, RASSF2, RBFOX3, RHOBTB1, RNF150, RNF220, RPRML, RTN1, SAMD4A, SCARF2, SCRT1, SDK2, SEZ6, SFRP5, SIM2, SIRPA, SIX6, SKOR1, SLC16A9, SLC1A2, SLC30A3, SLC35D3,
SLC6A20, SLC6A5, SLC9A5, SMO, SOX18, SP9, SPHK1, SRD5A2, SYT6, TBX21, TERB1, TESC, TFAP2E, TGFBR3, THPO, TLX1, TLX2, TMEM267, TNRC18, TNXB, TP73, TRIL, TTC7A, UNCX, VAX1,
WNK2, WNT1, WNT3, WNT3A, WNT6, WNT7A, WNT7B, ZBTB16, ZDHHC14, ZFPM1, ZIC2, ZNF536

Set: EZH2_CHEA
